OPN4 (Homo sapiens): relations recorded in curated interaction databases

OPN4 interacts with ARR3 (HPRD) [PMID 12853434]; NDFIP1 (IntAct/BioGRID) [PMID 26186194, 28514442, 33961781]; STX10 (IntAct/BioGRID) [PMID 28514442]; STX12 (IntAct/BioGRID) [PMID 26186194, 28514442, 33961781]; UBQLN2 (IntAct/BioGRID) [PMID 32296183].